# transferase activity, transferring phosphorus-containing groups

Organism: Macaca mulatta
Source: Gene Ontology annotations
Aspect: molecular function
Further genes annotated only to more specific terms: 873
Evidence codes: IEA electronic annotation

Catalysis of the transfer of a phosphorus-containing group from one compound (donor) to another (acceptor).

Genes annotated directly: enables, IEA (11):
- BCKDK (branched chain keto acid dehydrogenase kinase)
- CDS1 (CDP-diacylglycerol synthase 1)
- CDS2 (CDP-diacylglycerol synthase 2)
- CKB (creatine kinase B)
- CKM (creatine kinase, M-type)
- CKMT2 (creatine kinase, mitochondrial 2)
- FCSK (fucose kinase)
- FPGT (fucose-1-phosphate guanylyltransferase)
- GNPTAB (N-acetylglucosamine-1-phosphate transferase subunits alpha and beta)
- LOC114669858 (creatine kinase U-type, mitochondrial)
- PIGO (phosphatidylinositol glycan anchor biosynthesis class O)

Identifier: GO:0016772
Parent terms: is a transferase activity
Child terms with annotated genes: kinase activity (721); phosphotransferase activity, alcohol group as acceptor (669); phosphotransferase activity, carboxyl group as acceptor (4); phosphotransferase activity, nitrogenous group as acceptor (6); phosphotransferase activity, phosphate group as acceptor (36); diphosphotransferase activity (4); nucleotidyltransferase activity (132); phosphotransferase activity, for other substituted phosphate groups (20); phosphotransferase activity, paired acceptors (1); glycogen synthase activity, transferring glucose-1-phosphate (2)
